RRM1 (Homo sapiens): relations recorded in curated interaction databases

RRM1 interacts with AAR2 (BioGRID) [PMID 28515276]; AGO2 (BioGRID) [PMID 35831314]; AHCY (BioGRID) [PMID 35831314]; ANKRD39 (BioGRID) [PMID 33961781]; ARHGAP24 (BioGRID) [PMID 36168627]; ARL5B (IntAct/BioGRID) [PMID 28514442, 33961781]; ATF1 (BIND) [PMID 15806162]; ATF2 (BIND) [PMID 15546613]; ATG5 (IntAct) [PMID 17353931]; ATM (IntAct/DIP) [PMID 19015526]; BCL3 (BIND) [PMID 15829968]; BMI1 (BioGRID) [PMID 24614341]; CALCOCO2 (BioGRID) [PMID 33545068]; CAP1 (BioGRID) [PMID 35831314]; CBX3 (BioGRID) [PMID 35831314]; CCNF (BioGRID) [PMID 36114006]; CCT8 (BioGRID) [PMID 35831314]; CD274 (BioGRID) [PMID 32941674]; CDC34 (BioGRID) [PMID 29564676]; CDC42 (BioGRID) [PMID 31478661]; CDK2 (BioGRID) [PMID 21319273]; CEP152 (IntAct/BioGRID) [PMID 26638075]; CFTR (IntAct) [PMID 36012204]; CHUK (BIND) [PMID 15494311, 15808510]; CIT (BioGRID) [PMID 31586073].
RRM1 interacts with CLTC (BioGRID) [PMID 35831314]; CMPK1 (BioGRID) [PMID 35831314]; COPS5 (IntAct/BioGRID) [PMID 21145461]; CPOX (BioGRID) [PMID 35831314]; CREB1 (BIND) [PMID 15806162]; CREBBP (BIND) [PMID 15808510]; CSE1L (BioGRID) [PMID 35831314]; CTNNA1 (BioGRID) [PMID 35831314]; CTNNB1 (BIND) [PMID 15592430, 15829968]; CTTN (BioGRID) [PMID 35831314]; CUL3 (BioGRID) [PMID 35563538]; CUL4B (BioGRID) [PMID 35831314]; DHX15 (BioGRID) [PMID 35831314]; DIAPH1 (BioGRID) [PMID 35831314]; DNAJB11 (BioGRID) [PMID 22939629]; DNAJC7 (BioGRID) [PMID 33957083, 35831314]; DNASE2 (BioGRID) [PMID 22939629]; DNM1L (BioGRID) [PMID 35831314]; DYRK1A (BioGRID) [PMID 31024071]; E2F1 (BIND) [PMID 11799067, 15574337]; E2F2 (BIND) [PMID 15574337]; E2F3 (BIND) [PMID 15574337]; E2F4 (BIND) [PMID 11799067, 15525513, 15782160]; EEF2 (BioGRID) [PMID 22939629]; EFTUD2 (BioGRID) [PMID 28515276].
RRM1 interacts with EGLN3 (BioGRID) [PMID 26972000]; EIF3H (BioGRID) [PMID 35831314]; EIF6 (IntAct) [PMID 17353931]; ELK1 (BIND) [PMID 15806162]; EMC2 (BioGRID) [PMID 27342126]; EMC4 (BioGRID) [PMID 27342126]; EP300 (BIND/BioGRID) [PMID 15494311, 33742100]; EPHA6 (IntAct/BioGRID) [PMID 35384245]; ERBB2 (BIND) [PMID 15380516]; ERCC3 (BIND) [PMID 15893730]; ESR1 (BIND) [PMID 15808510]; ESX1 (BIND) [PMID 15897875]; FARSB (BioGRID) [PMID 35831314]; FBXO6 (BioGRID) [PMID 22268729]; FLNA (BioGRID) [PMID 35831314]; FTSJ1 (IntAct) [PMID 17353931]; FZR1 (BioGRID) [PMID 33306668]; G3BP1 (IntAct) [PMID 34901782]; GCH1 (IntAct/BioGRID) [PMID 30833792]; GEMIN5 (BioGRID) [PMID 35831314]; GLRX3 (IntAct/BioGRID) [PMID 28514442, 33961781]; GPR37 (BioGRID) [PMID 33961781]; GSK3B (BioGRID) [PMID 30711629]; GTF2B (BIND) [PMID 15897875]; H1-2 (BioGRID) [PMID 35831314].
RRM1 interacts with H3-4 (BIND) [PMID 15494311]; HCFC1 (IntAct) [PMID 28486698]; HDAC3 (BIND) [PMID 15494311, 15829968]; HEXIM1 (BioGRID) [PMID 29845934]; HLA-B (IntAct) [PMID 17353931]; HNF4A (BIND) [PMID 14988562]; HRAS (IntAct) [PMID 34591642]; HSCB (IntAct/BioGRID) [PMID 28380382]; HSPA1A (BioGRID) [PMID 32687490]; HSPA1B (BioGRID) [PMID 32687490]; HSPA7 (BioGRID) [PMID 32687490]; HSPA9 (BioGRID) [PMID 35831314]; IFI35 (BIND) [PMID 15380516]; IKBKB (BIND) [PMID 15494311]; IKBKE (IntAct) [PMID 17353931]; IMMP2L (IntAct/BioGRID) [PMID 31617661]; JUN (BIND) [PMID 15546613, 15806162]; KAT5 (BIND/IntAct/BioGRID) [PMID 15829968, 20159953, 26186194, 28514442, 33961781]; KLF2 (BIND) [PMID 15735666]; LCMT1 (BioGRID) [PMID 35831314]; LRIF1 (BioGRID/HPRD) [PMID 16169070]; LRRK2 (IntAct/BioGRID) [PMID 31046837]; MAP1LC3B (BioGRID) [PMID 29149599]; MAP3K1 (BIND) [PMID 15829968]; MBD1 (BIND) [PMID 14633992].
RRM1 interacts with MBD2 (BIND) [PMID 14633992]; MBD3 (BIND) [PMID 14633992]; MCC (IntAct) [PMID 17353931]; MDM2 (BioGRID) [PMID 26228206]; MECP2 (BIND) [PMID 14633992]; MED1 (BIND) [PMID 15989967]; MYC (BIND/IntAct/BioGRID) [PMID 15856024, 21150319, 29467282]; MYCN (BIND) [PMID 15660126]; NBR1 (BioGRID) [PMID 33545068]; NCF1 (IntAct/BioGRID) [PMID 30833792]; NCOA3 (BIND) [PMID 15808510]; NCOR1 (BIND) [PMID 15829968]; NCOR2 (BIND) [PMID 15494311]; NDUFV1 (BioGRID) [PMID 22939629]; NFKB1 (BIND) [PMID 15494311, 15829968]; NTRK1 (BioGRID) [PMID 25921289]; OFD1 (IntAct/BioGRID) [PMID 26638075]; ORC2 (BIND) [PMID 15910003]; OTUB1 (IntAct/BioGRID) [PMID 26752685]; OTULIN (BioGRID) [PMID 36398858]; PAICS (BioGRID) [PMID 35831314]; PAK2 (BioGRID) [PMID 35831314]; PARP1 (BioGRID) [PMID 35013556, 35271311]; PDIA3 (BioGRID) [PMID 35831314]; PFDN2 (BioGRID) [PMID 33961781].
RRM1 interacts with PIAS2 (BIND) [PMID 15580267]; PIH1D1 (BioGRID) [PMID 28515276]; PLEKHA4 (BioGRID) [PMID 31091453]; POLR2A (BIND) [PMID 15565158, 15808510, 15829968, 15899964]; PPIB (BioGRID) [PMID 22863883]; PPP1CC (IntAct/BioGRID) [PMID 21382349]; PRKAB1 (IntAct) [PMID 17353931]; PRKN (BioGRID) [PMID 35256949, 35509820]; RAB14 (BioGRID) [PMID 35831314]; RB1 (BIND) [PMID 15716956]; RBL2 (BIND) [PMID 15525513]; RELA (BIND) [PMID 15494311, 15652748, 15660126]; RIF1 (IntAct) [PMID 16169070]; RNASEH2B (IntAct/BioGRID) [PMID 26496610]; RNF126 (BioGRID) [PMID 26508657]; RNF2 (BioGRID) [PMID 24614341]; RRM2 (IntAct/DIP/BioGRID/HPRD) [PMID 11781084, 12615712, 14583450, 17726094, 20159953, 21336276 and 5 more]; RRM2B (IntAct/DIP/BioGRID/HPRD) [PMID 12615712, 14583450, 19015526, 20159953, 28514442, 33961781]; RUVBL1 (BIND) [PMID 15829968]; RUVBL2 (BIND) [PMID 15829968]; SENP3 (BioGRID) [PMID 26511642]; SERPINB13 (BIND) [PMID 15829968]; SF3B2 (BioGRID) [PMID 35831314]; SGSH (BioGRID) [PMID 22939629]; SHTN1 (BioGRID) [PMID 35831314].
RRM1 interacts with SP1 (BIND) [PMID 11988536]; SQSTM1 (BioGRID) [PMID 33545068]; SRF (BIND) [PMID 15806162]; STIP1 (BioGRID) [PMID 33239621]; SUCLA2 (BioGRID) [PMID 22939629]; SUMO2 (BioGRID) [PMID 32786267]; TAB2 (BIND) [PMID 15829968]; TAF1 (BIND) [PMID 15899964, 15988478]; TGOLN2 (BioGRID) [PMID 35696571]; THAP1 (IntAct) [PMID 28486698]; TMEM177 (BioGRID) [PMID 22939629]; TMEM184A (IntAct/BioGRID) [PMID 28514442, 33961781]; TNIK (IntAct) [PMID 17353931]; TNPO1 (BioGRID) [PMID 22863883]; TRIM33 (IntAct/BioGRID) [PMID 26496610, 36261009]; TRIM67 (BioGRID) [PMID 36215168]; TRIM69 (IntAct/BioGRID) [PMID 28514442, 33961781]; TXN (BioGRID) [PMID 35831314]; UBE2D1 (BIND) [PMID 15494311]; UBE3C (BioGRID) [PMID 30503554]; XPO1 (BioGRID) [PMID 35831314]; XRCC5 (BIND) [PMID 15910003]; YWHAE (BIND) [PMID 15494311]; YWHAG (HPRD) [PMID 15324660]; ZBTB17 (BIND) [PMID 15856024].
RRM1 interacts with ZBTB33 (BIND) [PMID 15543138]; ZNF655 (IntAct/BioGRID) [PMID 32296183]; ZRANB1 (BioGRID) [PMID 35944360].
RRM1 is affected by iron(3+) (IntAct) [PMID 14681455, 18997010, 24600515]; magnesium(2+) (IntAct) [PMID 14681455, 18997010, 24600515].
RRM1 is in a complex with RRM2 (IntAct) [PMID 14681455, 18997010, 24600515]; RRM2B (IntAct) [PMID 14681455, 18997010, 24600515].